X-linked Emery-Dreifuss muscular dystrophy
Homo sapiens, GenCC gene-disease validity submissions

Identifier: MONDO:0010680

Genes (2):
- EMD (emerin): definitive (x-linked, Ambry Genetics); strong (x-linked, Labcorp Genetics (formerly Invitae)) PMID:10382909 PMID:19716112; supportive (x-linked, Orphanet); definitive (x-linked recessive, Natera)
- FHL1 (four and a half LIM domains 1): supportive (x-linked, Orphanet)
